Organism: Homo sapiens
Source: Enrichr library Rare Diseases GeneRIF Gene Lists
Set type: genes associated with a disease
Resource: https://www.ncbi.nlm.nih.gov/gene/about-generif

Genes (13):
ACTN1, ADAMTS13, AFF4, ANXA5, APOL1, CTNNB1, INSR, LEMD3, NUP107, POLE, PYCR2, RAI1, WNT1

Gene set: Montefiore syndrome
